Disease: optic atrophy 5
Species: Saccharomyces cerevisiae S288C
Database: Alliance of Genome Resources disease annotations
Description: An optic atrophy characterized by degeneration of retinal ganglion cells resulting in slowly progressive visual loss with variable onset from the first to third decades that has material basis in heterozygous of mutation in DNM1L on chromosome 12p11.21.
Identifier: DOID:0111438
Synonyms: OPA5
Parent terms: is a autosomal dominant disease; is a Hereditary Optic Atrophies
Evidence codes: IEA electronic annotation

Associated genes (1):
- DNM1 (dynamin-related GTPase DNM1): implicated via orthology, IEA based on DNM1L (Hsa)
